GO term: regulation of nuclear-transcribed mRNA catabolic process, deadenylation-dependent decay
Species: Homo sapiens
Database: Gene Ontology annotations
Description: Any process that modulates the frequency, rate or extent of nuclear-transcribed mRNA catabolic process, deadenylation-dependent decay.
Identifier: GO:1900151
Synonyms: regulation of deadenylation-dependent mRNA decay; regulation of mRNA breakdown, deadenylation-dependent decay; regulation of mRNA catabolic process, deadenylation-dependent; regulation of mRNA catabolic process, deadenylylation-dependent; regulation of mRNA catabolism, deadenylation-dependent; regulation of mRNA catabolism, deadenylylation-dependent
Parent terms: is a regulation of mRNA stability
Regulates: regulates nuclear-transcribed mRNA catabolic process, deadenylation-dependent decay
Child terms with annotated genes: negative regulation of nuclear-transcribed mRNA catabolic process, deadenylation-dependent decay (12); positive regulation of nuclear-transcribed mRNA catabolic process, deadenylation-dependent decay (13)
Aspect: biological process
Evidence codes: IMP mutant phenotype

Genes annotated directly (1):
- RC3H1 (ring finger and CCCH-type domains 1): involved in, IMP PMID:31636267

Further genes annotated to more specific terms (23):
- YBX1 (Y-box binding protein 1)
- HNRNPU (heterogeneous nuclear ribonucleoprotein U)
- CNOT1 (CCR4-NOT transcription complex subunit 1)
- CSDE1 (cold shock domain containing E1)
- HNRNPD (heterogeneous nuclear ribonucleoprotein D)
- DHX36 (DEAH-box helicase 36)
- CPEB3 (cytoplasmic polyadenylation element binding protein 3)
- AGO2 (argonaute RISC catalytic component 2)
- TENT4A (terminal nucleotidyltransferase 4A)
- SYNCRIP (synaptotagmin binding cytoplasmic RNA interacting protein)
- IGF2BP1 (insulin like growth factor 2 mRNA binding protein 1)
- CNOT7 (CCR4-NOT transcription complex subunit 7)
- HELZ (helicase with zinc finger)
- TOB1 (transducer of ERBB2, 1)
- TENT4B (terminal nucleotidyltransferase 4B)
- ZFP36L1 (ZFP36 like 1 zinc finger CCCH-type)
- PABPC1 (poly(A) binding protein cytoplasmic 1)
- TNRC6C (trinucleotide repeat containing adaptor 6C)
- ZFP36 (ZFP36 zinc finger CCCH-type)
- PAIP1 (poly(A) binding protein interacting protein 1)
- ZFP36L2 (ZFP36 like 2 zinc finger CCCH-type)
- TNRC6B (trinucleotide repeat containing adaptor 6B)
- DHX9 (DExH-box helicase 9)
